Organism: Homo sapiens
Source: Harmonizome dataset DISEASES Text-mining Gene-Disease Association Evidence Scores
Set type: disease
Association: gene-disease associations from automated text-mining of biomedical literature
Measurement: association by text-mining

Genes (7):
SERPINC1 DLL1 SERPINF2 F3 GGT1 F2 PLG

Set: giant hemangioma
